CD74 (Homo sapiens): relations recorded in MSigDB transcription factor motif sets

CD74 has its expression controlled by ATF3; FOXO4; LEF1; PAX2; REL; SP1; ZEB1.